Organism: Homo sapiens
Source: miEAA, miRTarBase mature

microRNAs (18):
- hsa-miR-8085
- hsa-miR-3140-5p
- hsa-miR-6760-5p
- hsa-miR-6127
- hsa-miR-6731-5p
- hsa-miR-6797-5p
- hsa-miR-6771-3p
- hsa-miR-6130
- hsa-miR-6133
- hsa-miR-3914
- hsa-miR-122-5p
- hsa-miR-3116
- hsa-miR-1252-5p
- hsa-miR-6129
- hsa-miR-4254
- hsa-miR-1249-5p
- hsa-miR-6515-5p
- hsa-miR-4510

microRNA set: RAB6B
